GO term: GABA receptor binding
Species: Caenorhabditis elegans
Database: Gene Ontology annotations
Description: Binding to a gamma-aminobutyric acid (GABA, 4-aminobutyrate) receptor.
Identifier: GO:0050811
Synonyms: 4-aminobutanoate receptor binding; 4-aminobutyrate receptor binding; gamma-aminobutyric acid receptor binding
Parent terms: is a signaling receptor binding
Aspect: molecular function
Evidence codes: IBA biological aspect of ancestor; IPI physical interaction

Genes annotated directly (2):
- frm-3 (FYVE, RhoGEF and PH domain-containing protein 6;Moesin/ezrin/radixin homolog 1): enables, IPI with unc-49 PMID:26575289
- lgg-1 (Protein lgg-1): enables, IBA
